Organism: Homo sapiens
Source: Human Phenotype Ontology gene annotations (part 2 of 2)

Genes with this phenotype in their diseases, continued:
- LTBP4 (latent transforming growth factor beta binding protein 4): cutis laxa with severe pulmonary, gastrointestinal and urinary anomalies (OMIM:613177, 2/2)
- GPC6 (glypican 6): autosomal recessive omodysplasia (OMIM:258315)
- SMARCA2 (SWI/SNF related BAF chromatin remodeling complex subunit ATPase 2): blepharophimosis-impaired intellectual development syndrome (OMIM:619293, 10/14)
- PIGY: Hyperphosphatasia-intellectual disability syndrome (ORPHA:247262, frequent)
- KIFBP (kinesin family binding protein): Goldberg-Shprintzen megacolon syndrome (ORPHA:66629, occasional); Goldberg-Shprintzen syndrome (OMIM:609460)
- PLK4: Autosomal recessive chorioretinopathy-microcephaly syndrome (ORPHA:2518, frequent)
- CLP1: Pontocerebellar hypoplasia type 10 (ORPHA:411493, frequent); pontocerebellar hypoplasia type 10 (OMIM:615803, 2/2)
- NECTIN1: Cleft lip/palate-ectodermal dysplasia syndrome (ORPHA:3253, frequent)
- EIF4A2: neurodevelopmental disorder with hypotonia and speech delay, with or without seizures (OMIM:620455, 1/1)
- KDM4B: intellectual developmental disorder, autosomal dominant 65 (OMIM:619320, 2/9)
- STRADA (STE20 related adaptor alpha): polyhydramnios, megalencephaly, and symptomatic epilepsy (OMIM:611087, 16/16)
- EIF4H: Williams syndrome (ORPHA:904, very frequent)
- BAZ1B: Williams syndrome (ORPHA:904, very frequent)
- EDN3 (endothelin 3): Waardenburg-Shah syndrome (ORPHA:897, frequent)
- HNRNPK: Neurodevelopmental disorder-craniofacial dysmorphism-cardiac defect-skeletal anomalies syndrome due to a point mutation (ORPHA:453504, frequent); Neurodevelopmental disorder-craniofacial dysmorphism-cardiac defect-skeletal anomalies syndrome due to 9q21.3 microdeletion (ORPHA:352665, frequent)
- UBAP2L: neurodevelopmental disorder with impaired language, behavioral abnormalities, and dysmorphic facies (OMIM:620494, 4/4)
- COL11A1: Marshall syndrome (ORPHA:560, very frequent)
- KIAA0753: orofaciodigital syndrome XV (OMIM:617127, 1/1); short-rib thoracic dysplasia 21 without polydactyly (OMIM:619479, 1/4)
- GABRD: 1p36 deletion syndrome (ORPHA:1606, very frequent)
- KCNH1 (potassium voltage-gated channel subfamily H member 1): Zimmermann-Laband syndrome 1 (OMIM:135500); Temple-Baraitser syndrome (ORPHA:420561, frequent)
- SLC35A2: SLC35A2-congenital disorder of glycosylation (OMIM:300896, 3/3)
- FBXO31: intellectual developmental disorder, autosomal recessive 45 (OMIM:615979, 5/5)
- IGF1R: Growth delay due to insulin-like growth factor I resistance (ORPHA:73273, frequent); growth delay due to insulin-like growth factor I resistance (OMIM:270450, 1/4)
- FGD1: Aarskog-Scott syndrome (ORPHA:915, frequent); Aarskog-Scott syndrome, X-linked (OMIM:305400, 1/1)
- PEX3: Neonatal adrenoleukodystrophy (ORPHA:44, very frequent); Zellweger syndrome (ORPHA:912, very frequent)
- LTBP1: cutis laxa, autosomal recessive, type 2E (OMIM:619451, 8/8)
- LTBP3: geleophysic dysplasia 3 (OMIM:617809, 1/3)
- RB1: Monosomy 13q14 syndrome (ORPHA:1587, very frequent)
- GLI3: Greig cephalopolysyndactyly syndrome (ORPHA:380, frequent); Greig cephalopolysyndactyly syndrome (OMIM:175700)
- ALG2: ALG2-CDG (ORPHA:79326, frequent); congenital disorder of glycosylation, type Ii (OMIM:607906, 2/3)
- CENPF: Stromme syndrome (OMIM:243605)
- TSR2: Diamond-Blackfan anemia (ORPHA:124, very rare)
- ARVCF: 22q11.2 deletion syndrome (ORPHA:567, very frequent)
- RPL10: intellectual developmental disorder, X-linked, syndromic 35 (OMIM:300998, 1/4)
- SEC23A: craniolenticulosutural dysplasia (OMIM:607812, 4/4)
- RPS24: Diamond-Blackfan anemia (ORPHA:124, very rare)
- KICS2: autosomal recessive intellectual developmental disorder 83 (OMIM:621100, 2/6)
- SLC1A4: Spastic tetraplegia-thin corpus callosum-progressive postnatal microcephaly syndrome (ORPHA:447997, occasional)
- CRNKL1: progressive microcephaly with simplified gyral pattern and cerebellar hypoplasia (OMIM:621436, 2/2)
- EDEM3 (ER degradation enhancing alpha-mannosidase like protein 3): congenital disorder of glycosylation, type 2v (OMIM:619493, 1/12)
- SOST: Craniodiaphyseal dysplasia (ORPHA:1513, very frequent); craniodiaphyseal dysplasia, autosomal dominant (OMIM:122860); sclerosteosis 1 (OMIM:269500)
- EDNRA: mandibulofacial dysostosis with alopecia (OMIM:616367)
- MYH3: Freeman-Sheldon syndrome (OMIM:193700, 1/1); Freeman-Sheldon syndrome (ORPHA:2053, very frequent); Sheldon-Hall syndrome (ORPHA:1147, frequent)
- ROR2 (ROR family WNT receptor 2): Autosomal recessive Robinow syndrome (ORPHA:1507, very frequent); autosomal recessive Robinow syndrome (OMIM:268310, 21/22)
- PUS7 (pseudouridine synthase 7): intellectual developmental disorder with abnormal behavior, microcephaly, and short stature (OMIM:618342)
- MARS2: combined oxidative phosphorylation defect type 25 (OMIM:616430, 1/2)
- FLNA: Otopalatodigital syndrome type 1 (ORPHA:90650, very frequent); Frontometaphyseal dysplasia (ORPHA:1826, very frequent); Melnick-Needles syndrome (OMIM:309350, 1/1); 2 more
- ATP6V1A: autosomal recessive cutis laxa type 2D (OMIM:617403, 2/3)
- KIF7: Multiple epiphyseal dysplasia-macrocephaly-facial dysmorphism syndrome (ORPHA:166024, very frequent); acrocallosal syndrome (OMIM:200990, 24/26); Macrocephaly with Multiple Epiphyseal Dysplasia and Distinctive Facies (OMIM:607131, 5/5)
- ALX1: frontonasal dysplasia - severe microphthalmia - severe facial clefting syndrome (OMIM:613456, 3/3); Frontonasal dysplasia-severe microphthalmia-severe facial clefting syndrome (ORPHA:306542, frequent)
- KMT2D: Kabuki syndrome 1 (OMIM:147920, 14/17); choanal atresia-athelia-hypothyroidism-delayed puberty-short stature syndrome (OMIM:620186, 1/9)
- AGO2: Lessel-Kreienkamp syndrome (OMIM:619149, 3/21)
- KDM1A: palatal anomalies-widely spaced teeth-facial dysmorphism-developmental delay syndrome (OMIM:616728, 3/3); Palatal anomalies-widely spaced teeth-facial dysmorphism-developmental delay syndrome (ORPHA:477993, frequent)
- PEX1: peroxisome biogenesis disorder 1B (OMIM:601539); Neonatal adrenoleukodystrophy (ORPHA:44, very frequent); Zellweger syndrome (ORPHA:912, very frequent)
- GTF2I (general transcription factor IIi): Williams syndrome (ORPHA:904, very frequent)
- SLC12A6: agenesis of the corpus callosum with peripheral neuropathy (OMIM:218000, 1/3)
- RBM10: TARP syndrome (OMIM:311900); TARP syndrome (ORPHA:2886, frequent)
- TMEM70: mitochondrial complex V (ATP synthase) deficiency, nuclear type 2 (OMIM:614052)
- TUBGCP6: Autosomal recessive chorioretinopathy-microcephaly syndrome (ORPHA:2518, frequent)
- PURA: PURA-related severe neonatal hypotonia-seizures-encephalopathy syndrome due to a point mutation (ORPHA:438216, occasional); PURA-related severe neonatal hypotonia-seizures-encephalopathy syndrome due to a point mutation (OMIM:616158, 1/11)
- BPNT2: chondrodysplasia with joint dislocations, gPAPP type (OMIM:614078, 1/4)
- KNSTRN: Roifman-Chitayat Syndrome (OMIM:613328); Combined immunodeficiency with facio-oculo-skeletal anomalies (ORPHA:221139, frequent)
- WNT5A: autosomal dominant Robinow syndrome 1 (OMIM:180700); Autosomal dominant Robinow syndrome (ORPHA:3107, very frequent)
- HBA2: Alpha-thalassemia-intellectual disability syndrome linked to chromosome 16 (ORPHA:98791, frequent)
- EED: Cohen-Gibson syndrome (OMIM:617561)
- USP9X: intellectual developmental disorder, X-linked 99, syndromic, female-restricted (OMIM:300968); X-linked female restricted facial dysmorphism-short stature-choanal atresia-intellectual disability (ORPHA:480880, occasional)
- MPV17: mitochondrial DNA depletion syndrome 6 (hepatocerebral type) (OMIM:256810, 1/4)
- RPS15A: Diamond-Blackfan anemia (ORPHA:124, very rare)
- ATRX: intellectual disability-hypotonic facies syndrome, X-linked, 1 (OMIM:309580)
- UGGT1: Congenital disorder of glycosylation, type IICC (OMIM:621381, 1/1)
- NSD2: Wolf-Hirschhorn syndrome (ORPHA:280, very frequent); Rauch-Steindl syndrome (OMIM:619695, 5/7); Wolf-Hirschhorn syndrome (OMIM:194190, frequent)
- HS2ST1: neurofacioskeletal syndrome with or without renal agenesis (OMIM:619194, 1/4)
- TRIM33 (tripartite motif containing 33): Dislocation of the hip-dysmorphism syndrome (ORPHA:2412, frequent)
- REL: 2p15p16.1 microdeletion syndrome (ORPHA:261349, very frequent)
- ABCC9: Cantú syndrome (ORPHA:1517, frequent); hypertrichotic osteochondrodysplasia Cantu type (OMIM:239850)
- COLEC11: 3MC syndrome 2 (OMIM:265050)
- SLC6A1: Epilepsy with myoclonic-atonic seizures (ORPHA:1942, very rare)
- CTNNB1: Osteopathia striata-cranial sclerosis syndrome (ORPHA:2780, frequent)
- VPS35L: 3C syndrome (ORPHA:7, very frequent)
- PTCH1: holoprosencephaly 7 (OMIM:610828, 1/4); Gorlin syndrome (ORPHA:377, frequent); basal cell nevus syndrome 1 (OMIM:109400)
- ERCC2: COFS syndrome (ORPHA:1466, very frequent)
- DNAJC30: Williams syndrome (ORPHA:904, very frequent)
- GJA1: Craniometaphyseal dysplasia (ORPHA:1522, very frequent); craniometaphyseal dysplasia, autosomal recessive (OMIM:218400)
- KIF11: Microcephaly-chorioretinopathy-lymphedema syndrome (ORPHA:2526, occasional)
- PQBP1: Hamel cerebro-palato-cardiac syndrome (ORPHA:93946, very frequent); Renpenning syndrome (OMIM:309500)
- SEC24C (SEC24 homolog C, COPII component): 22q11.2 deletion syndrome (ORPHA:567, very frequent)
- TMEM94: intellectual developmental disorder with cardiac defects and dysmorphic facies (OMIM:618316)
- KCNJ2: Andersen-Tawil syndrome (ORPHA:37553, occasional)
- SOX18: hypotrichosis-lymphedema-telangiectasia-renal defect syndrome (OMIM:137940)
- ACY1: aminoacylase 1 deficiency (OMIM:609924)
- GABBR1: neurodevelopmental disorder with language delay and variable cognitive abnormalities (OMIM:620502, 1/4)
- KREMEN1: ectodermal dysplasia 13, hair/tooth type (OMIM:617392, occasional)
- CREBBP (CREB binding lysine acetyltransferase): Rubinstein-Taybi syndrome due to CREBBP mutations (OMIM:180849, 11/11)
- FGF3 (fibroblast growth factor 3): Deafness with labyrinthine aplasia, microtia, and microdontia (ORPHA:90024, frequent)
- NXN: robinow syndrome, autosomal recessive 2 (OMIM:618529, 2/3); Autosomal recessive Robinow syndrome (ORPHA:1507, very frequent)
- CSNK2A1: Okur-Chung neurodevelopmental syndrome (OMIM:617062, 1/5)
- TFAP2A: Branchio-oculo-facial syndrome (ORPHA:1297, frequent)
- RERE: 1p36 deletion syndrome (ORPHA:1606, very frequent)
- ARX: X-linked lissencephaly with abnormal genitalia (OMIM:300215)
- TP63: ankyloblepharon-ectodermal defects-cleft lip/palate syndrome (OMIM:106260); ADULT syndrome (ORPHA:978, occasional)
- FAT4: Cerebrofacioarticular syndrome (ORPHA:314679, occasional); Hennekam syndrome (ORPHA:2136, very frequent); van Maldergem syndrome 2 (OMIM:615546)
- FILIP1: neuromuscular disorder, congenital, with dysmorphic facies (OMIM:620775, 1/1)
- RPS27: Diamond-Blackfan anemia (ORPHA:124, very rare)
- B4GALT1: B4GALT1-CDG (ORPHA:79332, frequent)
- TASP1: Suleiman-El-Hattab syndrome (OMIM:618950, 4/4)
- SUFU: Gorlin syndrome (ORPHA:377, frequent)
- POLR1D: Treacher-Collins syndrome (ORPHA:861, frequent)
- AGA: Aspartylglucosaminuria (ORPHA:93, very frequent)
- RPL35A: Diamond-Blackfan anemia (ORPHA:124, very rare)
- MAFB: Duane retraction syndrome (ORPHA:233, occasional); Multicentric carpo-tarsal osteolysis with or without nephropathy (ORPHA:2774, occasional)
- ASXL3: Bainbridge-Ropers syndrome (OMIM:615485, 1/3)
- RPL18: Diamond-Blackfan anemia (ORPHA:124, very rare)
- FBN1: Neonatal Marfan syndrome (ORPHA:284979, frequent)
- ADAMTSL1: Microcephaly-facial dysmorphism-ocular anomalies-multiple congenital anomalies syndrome (ORPHA:521445, frequent)
- KDM6A: Kabuki syndrome 1 (OMIM:147920, 14/17)
- CCNK: intellectual developmental disorder with hypertelorism and distinctive facies (OMIM:618147)
- RAD21: Trichorhinophalangeal syndrome type 2 (ORPHA:502, occasional); Cornelia de Lange syndrome 4 (OMIM:614701, 3/3)
- G6PC3: autosomal recessive severe congenital neutropenia due to G6PC3 deficiency (OMIM:612541)
- ARMC9: Joubert syndrome 30 (OMIM:617622, 1/11)
- PAX3: Waardenburg syndrome type 1 (OMIM:193500, 8/8); Waardenburg syndrome type 3 (OMIM:148820); Waardenburg syndrome type 1 (ORPHA:894, frequent)
- KATNB1 (katanin regulatory subunit B1): Lissencephaly syndrome, Norman-Roberts type (ORPHA:89844, frequent)
- MYCN: Megalencephaly-Polydactyly Syndrome (OMIM:620748, 1/1); Feingold syndrome type 1 (OMIM:164280)
- AP4S1: hereditary spastic paraplegia 52 (OMIM:614067)
- EXT1: Trichorhinophalangeal syndrome type 2 (ORPHA:502, occasional)
- KMT5B: intellectual developmental disorder, autosomal dominant 51 (OMIM:617788, 1/7)
- GNPAT: rhizomelic chondrodysplasia punctata type 2 (OMIM:222765)
- EBF3 (EBF transcription factor 3): Distal deletion 10q syndrome (ORPHA:96148, frequent)
- TCF4: Pitt-Hopkins syndrome (OMIM:610954)
- RARB: microphthalmia, syndromic 12 (OMIM:615524)
- SRCAP: developmental delay, hypotonia, musculoskeletal defects, and behavioral abnormalities (OMIM:619595)
- PEX5: peroxisome biogenesis disorder 2B (OMIM:202370); Neonatal adrenoleukodystrophy (ORPHA:44, very frequent); Zellweger syndrome (ORPHA:912, very frequent)
- PIEZO2: arthrogryposis, distal, with impaired proprioception and touch (OMIM:617146)
- KRAS (KRas proto-oncogene, GTPase): oculoectodermal syndrome (OMIM:600268, occasional)
- WARS2: WARS2-related combined oxidative phosphorylation defect (ORPHA:572798, occasional)
- CASZ1: 1p36 deletion syndrome (ORPHA:1606, very frequent)
- FBXL4: mitochondrial DNA depletion syndrome 13 (OMIM:615471, 15/68)
- AUTS2 (activator of transcription and developmental regulator AUTS2): Autism spectrum disorder due to AUTS2 deficiency (ORPHA:352490, frequent); autism spectrum disorder due to AUTS2 deficiency (OMIM:615834, 8/22)
- CHD8 (chromodomain helicase DNA binding protein 8): intellectual developmental disorder with autism and macrocephaly (OMIM:615032, 1/1); 14q11.2 microduplication syndrome (ORPHA:261229, occasional)
- PAX1: otofaciocervical syndrome 2 (OMIM:615560, 2/3)
- QARS1: diffuse cerebral and cerebellar atrophy - intractable seizures - progressive microcephaly syndrome (OMIM:615760, 2/3)
- C1GALT1C1 (C1GALT1 specific chaperone 1): hemolytic uremic syndrome, atypical, 8, with rhizomelic short stature (OMIM:301110, 1/2)
- NAV3: neurodevelopmental disorder with poor or absent speech, dysmorphic facies, and behavioral abnormalities (OMIM:621182, 2/2)
- PIGV: hyperphosphatasia with impaired intellectual development syndrome 1 (OMIM:239300, 6/7); Hyperphosphatasia-intellectual disability syndrome (ORPHA:247262, frequent)
- SYNGAP1: Epilepsy with myoclonic-atonic seizures (ORPHA:1942, very rare)
- CCBE1: Hennekam syndrome (ORPHA:2136, very frequent); Hennekam lymphangiectasia-lymphedema syndrome 1 (OMIM:235510)
- TBL2: Williams syndrome (ORPHA:904, very frequent)
- SOX5: Lamb-Shaffer syndrome (OMIM:616803)
- UNC13A: neurodevelopmental disorder with hypotonia, epilepsy, and absent speech (OMIM:621455, 1/1)
- PAN2: developmental delay with variable cardiac and renal congenital anomalies and dysmorphic facies (OMIM:621384, 2/5)
- SKIC3: Trichohepatoenteric syndrome (ORPHA:84064, frequent)
- DVL1: autosomal dominant Robinow syndrome 2 (OMIM:616331, 10/10); autosomal dominant Robinow syndrome 1 (OMIM:180700); Autosomal dominant Robinow syndrome (ORPHA:3107, very frequent)
- PIK3C2A: oculocerebrodental syndrome (OMIM:618440, 2/3); Oculoskeletodental syndrome (ORPHA:557003, occasional)
- LUZP1: 1p36 deletion syndrome (ORPHA:1606, very frequent)
- PIGW: hyperphosphatasia with intellectual disability syndrome 5 (OMIM:616025, 2/2); Hyperphosphatasia-intellectual disability syndrome (ORPHA:247262, frequent)
- FOXC1 (forkhead box C1): Axenfeld-Rieger syndrome (ORPHA:782, occasional)
- NEK1: Orofaciodigital syndrome type 2 (ORPHA:2751, frequent)
- SPOUT1: neurodevelopmental disorder with poor growth, seizures, and brain abnormalities (OMIM:621154, 1/1)
- HIVEP2 (HIVEP zinc finger 2): intellectual developmental disorder, autosomal dominant 43 (OMIM:616977, 2/3)
- NEU1: Sialidosis type 1 (ORPHA:812, very frequent)
- KAT6B: genitopatellar syndrome (OMIM:606170, 9/19)
- SNAI2: Piebaldism (ORPHA:2884, occasional)
- PEX16: Neonatal adrenoleukodystrophy (ORPHA:44, very frequent); Zellweger syndrome (ORPHA:912, very frequent)
- LRPPRC: congenital lactic acidosis, Saguenay-Lac-Saint-Jean type (OMIM:220111, 2/10)
- DCHS1: van Maldergem syndrome 1 (OMIM:601390); Cerebrofacioarticular syndrome (ORPHA:314679, occasional)
- DPH5: neurodevelopmental disorder with short stature, prominent forehead, and feeding difficulties (OMIM:620070, 3/5)
- ATP6V1B2: DOORS syndrome (ORPHA:79500, very frequent)
- PEX6: Neonatal adrenoleukodystrophy (ORPHA:44, very frequent); Zellweger syndrome (ORPHA:912, very frequent)
- CLIP2: Williams syndrome (ORPHA:904, very frequent)
- MITF: Waardenburg syndrome type 2A (OMIM:193510); Waardenburg-Shah syndrome (ORPHA:897, frequent)
- DPYSL5: Ritscher-Schinzel syndrome 4 (OMIM:619435, 1/6); 3C syndrome (ORPHA:7, very frequent)
- HCCS: Microphthalmia with linear skin defects syndrome (ORPHA:2556, frequent)
- PDE4D: Acrodysostosis (ORPHA:950, very frequent)
- CHN1: Duane retraction syndrome (ORPHA:233, occasional)
- TRPS1: Trichorhinophalangeal syndrome type 2 (ORPHA:502, occasional)
- TRAPPC9: intellectual developmental disorder, autosomal recessive 13 (OMIM:613192, occasional); Intellectual disability-obesity-brain malformations-facial dysmorphism syndrome (ORPHA:352530, very frequent)
- RPL27: Diamond-Blackfan anemia (ORPHA:124, very rare)
- GAD1 (glutamate decarboxylase 1): developmental and epileptic encephalopathy 89 (OMIM:619124, 2/11)
- NUP188: sandestig-stefanova syndrome (OMIM:618804, 2/2)
- ATP6V0A2: wrinkly skin syndrome (OMIM:278250)
- H4C5: Tessadori-Van Haaften neurodevelopmental syndrome 3 (OMIM:619950, 2/17)
- KDM2B: neurodevelopmental disorder with congenital cardiac defects and variable renal and ocular abnormalities (OMIM:621474, 1/8)
- OPHN1: X-linked intellectual disability-cerebellar hypoplasia syndrome (ORPHA:137831, occasional)
- METTL27: Williams syndrome (ORPHA:904, very frequent)
- IFT140: short-rib thoracic dysplasia 9 with or without polydactyly (OMIM:266920, 1/1); Cranioectodermal dysplasia 5 (OMIM:621180, 3/3)
- WDR35: cranioectodermal dysplasia 2 (OMIM:613610)
- PEX14: Neonatal adrenoleukodystrophy (ORPHA:44, very frequent); peroxisome biogenesis disorder 13A (Zellweger) (OMIM:614887, 1/1); Zellweger syndrome (ORPHA:912, very frequent)
- APC2: intellectual developmental disorder, autosomal recessive 74 (OMIM:617169, 1/1)
- PEX13: Neonatal adrenoleukodystrophy (ORPHA:44, very frequent); Zellweger syndrome (ORPHA:912, very frequent)
- CD96: C syndrome (OMIM:211750)
- SETD2: Rabin-Pappas syndrome (OMIM:620155, 9/12)
- FEM1B: neurodevelopmental disorder with behavioral, ear, and skeletal abnormalities (OMIM:621263, 1/5)
- ANKH (ANKH inorganic pyrophosphate transport regulator): Craniometaphyseal dysplasia (ORPHA:1522, very frequent); craniometaphyseal dysplasia, autosomal dominant (OMIM:123000, 1/1)
- AGO1: neurodevelopmental disorder with language delay and behavioral abnormalities, with or without seizures (OMIM:620292, 1/1)
- LIMK1: Williams syndrome (ORPHA:904, very frequent)
- WAC: Facial dysmorphism-developmental delay-behavioral abnormalities syndrome due to WAC point mutation (ORPHA:466950, occasional)
- PBX1 (PBX homeobox 1): congenital anomalies of kidney and urinary tract syndrome with or without hearing loss, abnormal ears, or developmental delay (OMIM:617641)
- TAPT1: complex lethal osteochondrodysplasia (OMIM:616897)
- SPEN: 1p36 deletion syndrome (ORPHA:1606, very frequent); Radio-Tartaglia syndrome (OMIM:619312, 2/32)
- BUD23: Williams syndrome (ORPHA:904, very frequent)
- ERCC6: COFS syndrome (ORPHA:1466, very frequent)
- GPC4 (glypican 4): Simpson-Golabi-Behmel syndrome (ORPHA:373, frequent)
- TXNL4A: Burn-McKeown syndrome (ORPHA:1200, occasional)
- DDX3X: intellectual disability, X-linked 102 (OMIM:300958)
- SLC4A10: neurodevelopmental disorder with hypotonia and characteristic brain abnormalities (OMIM:620746, 1/11)
- RAPSN: fetal akinesia deformation sequence 2 (OMIM:618388, 2/2)
- BMP2: 20p12.3 microdeletion syndrome (ORPHA:261295, occasional)
- CASK: syndromic X-linked intellectual disability Najm type (OMIM:300749, 3/5); X-linked intellectual disability, Najm type (ORPHA:163937, frequent); FG syndrome 4 (OMIM:300422)
- MAPRE2: skin creases, congenital symmetric circumferential, 2 (OMIM:616734, 4/4)
- PTCH2: Gorlin syndrome (ORPHA:377, frequent)
- GTF3C3: neurodevelopmental disorder with dysmorphic facies, brain anomalies, and seizures (OMIM:621201, 2/13)
- FUT8: congenital disorder of glycosylation with defective fucosylation 1 (OMIM:618005, 1/3)
- ERCC5: COFS syndrome (ORPHA:1466, very frequent)
- ALG3: ALG3-congenital disorder of glycosylation (OMIM:601110)
- TRMT1 (tRNA methyltransferase 1): intellectual developmental disorder, autosomal recessive 68 (OMIM:618302, 3/5)
- TPM2: Sheldon-Hall syndrome (ORPHA:1147, frequent)
- PCNT: Microcephalic osteodysplastic primordial dwarfism type II (ORPHA:2637, frequent)
- PEX12 (peroxisomal biogenesis factor 12): peroxisome biogenesis disorder 3A (Zellweger) (OMIM:614859, 1/1); Neonatal adrenoleukodystrophy (ORPHA:44, very frequent); Zellweger syndrome (ORPHA:912, very frequent)
- PAH: Maternal phenylketonuria syndrome (ORPHA:2209, occasional)
- GLUL: congenital brain dysgenesis due to glutamine synthetase deficiency (OMIM:610015, 1/2)
- TOGARAM1 (TOG array regulator of axonemal microtubules 1): Joubert syndrome 37 (OMIM:619185, 2/5)
- FRMPD4: intellectual developmental disorder, X-linked 104 (OMIM:300983, 1/8)
- TRPV6: hyperparathyroidism, transient neonatal (OMIM:618188, 1/6)
- RLIM: intellectual disability, X-linked 61 (OMIM:300978, 1/3)
- PGAP3: Hyperphosphatasia-intellectual disability syndrome (ORPHA:247262, frequent); hyperphosphatasia with impaired intellectual development syndrome 4 (OMIM:615716, 5/5)
- RHOA: ectodermal dysplasia with facial dysmorphism and acral, ocular, and brain anomalies (OMIM:618727, 3/7)
- PIGL: CHIME syndrome (OMIM:280000, 18/18); Hyperphosphatasia-intellectual disability syndrome (ORPHA:247262, frequent)
- DIS3L2: Perlman syndrome (ORPHA:2849, very frequent); Perlman syndrome (OMIM:267000, 7/7)
- EDNRB: Waardenburg-Shah syndrome (ORPHA:897, frequent)
- IRX5: craniofacial dysplasia - osteopenia syndrome (OMIM:611174, 7/7)
- PIGB: acrofrontofacionasal dysostosis 1 (OMIM:201180); developmental and epileptic encephalopathy, 80 (OMIM:618580, 2/9)
- PTPN11 (protein tyrosine phosphatase non-receptor type 11): Noonan syndrome with multiple lentigines (ORPHA:500, frequent)
- ATAD3A: pontocerebellar hypoplasia, hypotonia, and respiratory insufficiency syndrome, neonatal lethal (OMIM:618810)
- ESCO2: Roberts-SC phocomelia syndrome (OMIM:268300)
- RPL26: Diamond-Blackfan anemia (ORPHA:124, very rare)
- SEMA5A: Monosomy 5p syndrome (ORPHA:281, very frequent)
- POLR1C: Treacher-Collins syndrome (ORPHA:861, frequent)
- PPFIA3: PPFIA3-related neurodevelopmental disorder (OMIM:621122, 1/1)
- COMT: 22q11.2 deletion syndrome (ORPHA:567, very frequent)
- RALA (RAS like proto-oncogene A): Hiatt-Neu-Cooper neurodevelopmental syndrome (OMIM:619311)
- RELN: Lissencephaly syndrome, Norman-Roberts type (ORPHA:89844, frequent)
- RPL5: Diamond-Blackfan anemia (ORPHA:124, very rare)
- HECTD4: neurodevelopmental disorder with seizures, spasticity, and complete or partial agenesis of the corpus callosum (OMIM:620250, 1/7)
- RTL1: Kagami-Ogata syndrome due to paternal uniparental disomy of chromosome 14 (ORPHA:96334, occasional)
- TMEM270: Williams syndrome (ORPHA:904, very frequent)
- RPL9: Diamond-Blackfan anemia (ORPHA:124, very rare)
- MDGA2: developmental and epileptic encephalopathy 122 (OMIM:621608, 8/8)
- FKBP6: Williams syndrome (ORPHA:904, very frequent)
- TOR1A: arthrogryposis multiplex congenita 5 (OMIM:618947, 1/1)
- SALL4: Duane retraction syndrome (ORPHA:233, occasional)
- SOX10: Waardenburg-Shah syndrome (ORPHA:897, frequent); Peripheral demyelinating neuropathy-central dysmyelinating leukodystrophy-Waardenburg syndrome-Hirschsprung disease (ORPHA:163746, frequent)
- CCNQ: Syndactyly-telecanthus-anogenital and renal malformations syndrome (ORPHA:140952, frequent)
- ARSK: mucopolysaccharidosis, type 10 (OMIM:619698, 2/4)
- POLR1A: Burn-McKeown syndrome (ORPHA:1200, occasional)

Genes in whose patients this phenotype was looked for and not seen (3):
- SMARCA4 (SWI/SNF related BAF chromatin remodeling complex subunit ATPase 4): intellectual disability, autosomal dominant 16 (OMIM:614609, 0/11)
- SETD2 : autosomal dominant intellectual developmental disorder 70 (OMIM:620157, 0/3)
- ZBTB20 (zinc finger and BTB domain containing 20): Primrose syndrome (OMIM:259050, 0/6)

Phenotype: Wide nasal bridge
Increased breadth of the nasal bridge (and with it, the nasal root).
Identifier: HP:0000431
Synonyms: Broad nasal bridge; Broad nasal root; Broadened nasal bridge; Increased breadth of bridge of nose; Increased breadth of nasal bridge; Increased width of bridge of nose
Parent terms: is a Abnormal nasal bridge morphology
